Gene set: vaccinia
Species: Homo sapiens
Database: Harmonizome dataset GeneRIF Biological Term Annotations
Description: A viral infectious disease that results_in infection, located_in skin, has_material_basis_in Vaccinia virus, which is used as a live vaccine against smallpox. The virus is transmitted_by contact with the vaccination site before it has healed, or transmitted_by fomites that have been contaminated with live virus from the vaccination site. The infection has_symptom rash, has_symptom fever, and has_symptom body aches. (Human Disease Ontology, DOID_3298)
Set type: biological term
Association: gene-biological term associations from literature-supported statements describing functions of genes
Measurement: association by literature curation

Genes (72):
ACTA1, ACTC1, ACTR2, ACTR3, AKT1, APOBEC3G, BAK1, BANF1, BAX, BCL2, BCL2L11, CAPRIN1, CASP9, CD74, CLTC, CSF2, CSNK2A1, CXCL1, CXCL8, DUSP23, DUSP3, EIF2A, EIF2AK2, EIF2S1, EIF4G1,
ERBB2, FLG, FLT3, G3BP1, GAPDH, GLMN, GOLGA1, GPA33, GRB2, HIF1A, HLA-A, HLA-B, IFNB1, IFNG, IL10RB, IL18, IL1A, IL25, IL6, IRF3, IRF7, ISG15, ITGB1, KIF5B, LIG1,
MAPK1, MARCO, MCL1, MYO9A, NCK1, NFKB1, PMAIP1, RAB1A, RHOA, S100A11, SMC3, STAT1, SUMO1, TAP1, TBP, TNF, TRAF2, VEGFA, VRK1, WASHC2C, YY1, ZAP70
